Filippi syndrome
Danio rerio, Alliance of Genome Resources disease annotations

A syndrome characterized by short stature, microcephaly, syndactyly, intellectual disability, pre- and postnatal growth failure, and facial dysmorphism that has material basis in homozygous or compound heterozygous mutation in the CKAP2L gene on chromosome 2q14.1.

Identifier: DOID:0112194
Synonyms: craniodigital syndrome-mental retardation, Scott type; craniodigital syndrome with mental retardation; FLPIS; Scott-Bryant-Graham syndrome; Scott craniodigital syndrome with mental retardation; syndactyly type I with microcephaly and mental retardation
Parent terms: is a autosomal recessive disease; is a intellectual disability; is a microcephaly; is a syndactyly; is a syndrome; is a Facies; is a Growth Disorders; is a Multiple Abnormalities
Evidence codes: IEA electronic annotation

Associated genes (1):
- ckap2l (cytoskeleton associated protein 2 like): implicated via orthology, IEA based on CKAP2L (Hsa)
